Organism: Caenorhabditis elegans
Source: WormEnrichr library GO Biological Process 2018
Set type: genes annotated to a Gene Ontology biological process

Genes (13):
- dsh-1 (DiSHevelled related)
- cfz-2 (Frizzled-2)
- vang-1 (Vang-like protein)
- kin-19 (Casein kinase I isoform alpha)
- mom-1 (Protein-serine O-palmitoleoyltransferase porcupine)
- dsh-2 (DiSHevelled related)
- mom-5 (Protein mom-5)
- gsk-3 (Glycogen synthase kinase-3)
- sfrp-1 (NTR domain-containing protein;Secreted frizzled-related protein 1;Secreted frizzled-related protein 5-like)
- mig-14 (Protein wntless homolog)
- lin-17 (Frizzled-4)
- mig-1 (Frizzled-4)
- mig-5 (Segment polarity protein dishevelled homolog mig-5)

Gene set: non-canonical Wnt signaling pathway (GO:0035567)
